H3K4me1 ES-Bruce4 mm9
Mus musculus, Enrichr library ENCODE Histone Modifications 2015

Set type: genes marked by a histone modification in a cell type, from ChIP-seq
Resource: http://genome.ucsc.edu/ENCODE/downloads.html

Genes (2000):
Stac, Fam229a, Zmynd15, Gbgt1, Rbak, Snord99, Spmip4, Piwil2, 4930511M06Rik, Ccn6, Ugt1a5, Moxd1, Adamts14, Slc44a5, Card10, Tbx21, Nipsnap3a, Tmem120b, Acsf3, 2610528J11Rik, Mir5046, Fam178b, Card6, Pdlim3, Smim11,
Arrb1, Rtp4, Tmem63c, Tmem8b, Ccdc9b, Gpsm1, Mir5100, Tfpi, 5330413P13Rik, Slc16a4, Smim5, Dtx1, Pcdh1, D430036J16Rik, Calhm1, Babam1, Mfap5, Cyp2d22, Kcnj10, Trim10, Meis2, Thy1, A530013C23Rik, Cacng5, Rgs19,
4930444P10Rik, Serpinb5, Krtap13-1, Mir1982, Spata31, Prps2, Gpha2, 1700020N18Rik, Zfp108, C330024C12Rik, Trpv2, Sp9, Klhl14, C1s1, Rbp7, Gm11548, Lyl1, Foxn1, Gcnt2, Serpinb9b, Hsd17b8, Eps8l1, Nmur1, Nkx2-1, Gprc5a,
Mir125a, Smim33, Nudt13, Rps19bp1, Mir144, Tmem213, Hoxa3, Mir196b, Dhrs9, Gpr143, Fxyd5, Pcsk2os1, Ccer2, Rnf112, Tep1, 4930563M20Rik, 4921504E06Rik, Chst13, Ndp, Arhgef15, Csf2ra, Col6a6, Hoxa2, Cryaa, Ccdc38,
Taf1c, Pdzk1ip1, Cyb5r2, Nrip2, Gm10863, Gm6568, Ifi35, Aldh1l1, Mir345, Thpo, Themis, Tnfaip3, Kcnj5, Klk12, Plcb3, Morc2b, Opcml, Cd40, Psd4, Wnt5a, Cyp24a1, Slc25a2, Tll2, Gm10390, Sez6l2,
Smim41, Acss2os, Hcn3, Gm10445, Tmem253, Tshz1, Tigit, Sptbn2, Tex19.2, Cilp2, Phyhip, 2610203C22Rik, Barhl1, Dlk1, Dlc1, Dkk2, Siglecg, B3gat2, 4933429O19Rik, Grm8, Nexn, Josd2, Gm128, H2ac1, Mir184,
H60c, Alox15, Srms, Myot, Ctf2, Asprv1, Kctd19, Scarna13, Slc26a5, Sox6, Ace, Zfp536, Rgs14, H4c16, Rbpjl, 4930449E18Rik, Sdcbp2, AI450353, Adgrl3, Slc23a1, Mob2, Ptpn6, Ucn, 1700054A03Rik, St6galnac3,
Mir1192, Serping1, Pik3cg, 4930545H06Rik, Rufy2, Pcdhb14, Gbp9, Gm16853, Myl1, Slc13a2, Aspg, Eml1, Mir128-2, Tmc4, Matn2, Gsdma, Stn1, Angpt2, Camk1, Otos, Cc2d1a, Mir704, Gngt2, Tnni3, Gm53,
Stk31, Ift54, 4930426D05Rik, Dnajb5, Myl2, Adam33, AI463170, Plekha6, Axl, Slc2a4rg-ps, Ect2l, Kcne1, Mras, Amer3, Snord85, Dsc2, BC029722, Klk7, Vwa5b2, Lonrf3, Slc12a8, 1700110K17Rik, Srd5a2, Pparg, Efhd2,
Zmynd10, Mamdc2, Oacyl, Lrrn2, Wbscr25, Hrh1, Gm9, Gpr151, Myl9, 2310034G01Rik, Eng, Doc2g, Spag17, Rab19, Rflna, Mir194-2, Kcnj3, Rec8, Pax3, Tmem14c, Cd55b, Ccdc28b, Lypd2, Abcc5, Asb15,
Cpne6, Cadm4, Spz1, AA415398, Slfnl1, Pgc, Hsd17b1, Ptprn2, Trim72, Ccdc69, Cetn4, Robo4, Tef, Atp6v0a1, Ceacam19, Naalad2, Plekhn1, Tgm3, Brme1, Parp10, H2-Oa, Oas1a, R3hdml, 1700042O10Rik, Chga,
Efcab10, Zfp109, Notch3, Trpt1, Sytl1, Hvcn1, Mir125b-1, Itgal, Zc3h12d, Iqub, Ano7, Adam2, Ephx3, Ltbr, Oas1g, Dio3os, Mir9-1, Abcb6, Sh3tc2, Snord45b, Prr7, Aplnr, Tmem82, Rnf25, Sycp3,
Mylk2, Adad1, Sack1h, Plekhd1, Mir761, BC017643, Ankrd13b, Batf, Smtnl1, Ak7, Pck2, 1700019G24Rik, Asb10, Acsl5, Rprml, Stra6, Wee2, Atp2a3, Pdzk1, Zfp385c, 4930425O10Rik, Golt1a, Pfkm, Fsbp, Slc6a3,
Elavl3, Gdpd2, Upp1, Mir195a, DUSP13, Npy2r, B3gnt8, Tmem278, Cthrc1, Fbxo3, 2310069B03Rik, Pinlyp, Tmem169, Gm20744, 1700001O22Rik, Eml3, Shc4, Nadk, Ush1g, Has1, 4930524O05Rik, Acrbp, Klk5, Cox4i2, Erich2,
Mir203, Nlgn2, Mto1, Ccm2l, Nol3, Gpr3, Nfatc2, Gdf1, A330032B11Rik, Bloc1s4, Hand2, Hoga1, Ptger1, Nherf4, Cd160, Bco2, Fam187a, Pou4f2, Acsbg1, Hnf1b, Snx19, 1700028B04Rik, Metap2, Actl7b, Fgf17,
Sftpd, Psmb8, Mgat4e, Cys1, Psg16, Chi3l1, AW011738, Gpr21, Prdm9, Nif3l1, Slc7a11, Fam43b, Esp8, Suclg2, Slc24a4, Serpinh1, Acp5, Fmo5, Prodh2, Muc4, Gpat2, Nudt7, Slco4a1, Efhb, Tmem106a,
Prdm8, Tm6sf2, Sez6, Pyy, Spata22, Ltc4s, Smpd5, Ctsf, Fam107a, Sec14l2, Fam240a, I830077J02Rik, Gatm, Aldoart2, Tktl2, Nav2, Prickle3, Ccin, Abca13, Tex50, Entrep3, Lamtor5, A430093F15Rik, Vwce, Blvra,
Col9a3, Cabcoco1, Ppargc1a, Cebpe, 5033406O09Rik, Tead2, Olfm3, D1Pas1, Sim1, Qrfpr, Prss44, Smtn, Fndc8, Tmem53, Atpaf1, Angptl2, BC028528, Gsta3, Zfp629, D030018L15Rik, Scarf1, Topaz1, Omp, 2210409E12Rik, Esyt3,
Mcoln2, 4930524B15Rik, Pi16, Rnf151, 1700092E19Rik, Ldaf1, Lhfpl5, Slc5a4a, Apol8, Rilpl2, Coq8b, Cc2d2a, Ptgds, Trp53i13, Lmx1a, Wdr95, Krabd3, AY512931, Erbb4, Apon, Plekhd1os, S100a11, Cryba2, Eif4ebp3, Cacng8,
Pianp, Klhdc7b, Grm2, Drc11, Mal, Klhl33, Snord1a, Nrg1, Myf5, Acy1, Qprt, Mir3106, Phactr1, Tmem100, Serp2, Pdlim4, Hr, Nbeal2, Olfml1, Prss53, Hyal1, Mir143, Slc2a7, D430019H16Rik, Ccdc121rt3,
Ceacam10, Ccdc201, Tymp, Trim63, Mir1904, Slc37a1, Nqo2, Prdm1, Dner, Dclk1, Abo, Bmerb1, M1ap, Tnnt1, Mip, Nudt22, Ctsb, Dmrt1, Rnaseh2a, Pof1b, Dapl1, C130083M11Rik, Fam221b, Ano1, Plekhm2,
Bpi, Cryga, Oxsm, Ano4, Evx1, Adgrg6, Cyp4f13, Fam110d, Hoatz, Cysltr1, Tppp3, Osmr, Scn3b, Mall, Mir17hg, Prss33, Ddah1, Ndrg4, Rasl10b, Ank2, Rab42, Ttll10, Pnp2, Arhgef18, Mir671,
1110028F18Rik, Erln, Ifitm7, Cxcl17, Slc46a2, Hpca, Gltd3, Ch25h, Htr5b, Gal3st4, Cnksr1, Gm5148, 9530026F06Rik, 9030204H09Rik, Slc9b2, Cimip2c, Ano8, Acot11, Fam24a, Mirlet7e, Zfp612, Trim62, Guca2a, Pde1b, Tmem252,
Nfasc, H2-T10, Fignl2, Prok2, Col14a1, Atp2a1, Spi1, Hs3st2, Cfp, Asic3, Olig3, Prrt3, Mief2, Csrnp3, Gm10364, Taf7l, Lims2, Prss35, Nlrp4f, Atoh8, Steap4, Cdx4, Ift70a2, Frem3, Art1,
Cxcl2, Pygl, Ca12, Cutal, Loxl1, Atp5me, Degs2, BC018242, Vim, Trak1, Scx, Slfn9, Me1, Pbld1, Wfdc12, Gabrg1, Tet1, Tmem140, Crym, Lamb3, Asb1, 4930405J17Rik, Lrrc38, Snora2b, Lrcol1,
5430403N17Rik, Gbp4, 1700067G17Rik, AI115009, Ankrd60, Alox5ap, Pmel, Mnmip1, Mir3971, Cfap161, BC051628, Lrrc10, Gm11992, Syce1, Cdc25b, Ano5, Zfp526, Gm6936, Sec14l3, Sema3f, Slc6a4, Lif, Mfrp, 1700030A11Rik, Nrros,
Nisch, Fras1, Mir148a, Ltbp3, Isoc2a, Mov10l1, Plut, 5730488B01Rik, Ptx3, H2-K2, E130112N10Rik, Aldoc, Lhfpl4, Irag2, Otop1, D17H6S53E, Spink2, 2200002J24Rik, Gucy1b2, Clu, Noto, Cln3, Fbxl22, Clec11a, Slc25a45,
Cyp2r1, Stx1b, Emp1, Spata31d1b, Lrrtm3, Fkbp1b, S100a1, Hoxb2, Slc50a1, Sacs, Cyp2ab1, Lhx5, Kctd4, BC017158, Cxcl10, Birc7, Mir3102, Nr0b2, Hoxa7, Gatd3a, Stpg4, Dgkb, Slc22a4, Pcdhb3, Xkr7,
Cyp7b1, Gm6994, Ramp1, Gm20751, Agxt, Ngf, Gfap, Sostdc1, Lhx3, Nt5c3b, Neil1, Tnfsf15, Slc47a1, Gm11201, Nkx3-2, Mir33, Ttpal, Osgin1, Abcc9, Bace2, E130006D01Rik, Bloc1s2, Plscr2, Agmat, Elapor1,
Iglon5, Dlg4, Ankrd55, Arsj, Rasal1, Mx2, Gramd2a, Col5a3, Ccdc68, Cnn1, B430010I23Rik, Slc25a48, Akr1b8, Cfap90, Syne3, Dbx1, Duoxa1, Pla2r1, Mylpf, Il4i1, Synpo2, Ptf1a, Tacr2, Sun3, Col4a4,
Speg, Gal, Mrgprd, Adamts12, Atp6v1c2, Alox12b, Clic5, AU023871, Dnajc7, Zfp572, Ptrh1, Hdc, Lrrc73, Sohlh2, Gm13446, Amfr, Smim18, Galr2, 4930417O22Rik, Slc39a5, S100a13, 4930527F14Rik, Adtrp, Adamts4, 8430423G03Rik,
4933424G05Rik, Ccdc102a, Abcg2, Accs, Ciroz, Capg, Gm6194, Mir22, Ntn5, Tmem270, Npb, Arhgap9, Cpt1c, Gstp2, Sox1ot, Tubb2a, Kcnd2, Atcayos, Lenep, Drc7, Crct1, Prkar1b, Hoxd13, Frem1, Tmprss5,
Crabp2, 0610005C13Rik, Krt17, Rap1gap, Gprin1, 6530411M01Rik, Lrrc71, Klhl42, Stab1, 4833412C05Rik, Vgll4, Mpp4, Mpdz, Pramel1, Msn, Nanos2, Frg1, Rbakdn, Pycard, Rnf227, Chrnd, Il17re, Kcnip3, Fgfbp3, Aldoa,
Tmem45a, S100g, Ppfia4, Ikzf4, Or2b11, Gata3un, Nkx1-2, Actl6b, Zdhhc22, Plod1, Ntng1, Vgf, Neurl3, Cux2, Stox1, Dennd4a, Mpv17l2, Mlx, Mir497, Ly6g5c, Ppp1r14d, Apobr, Pon3, Igf2, A930006I01Rik,
Slc22a14, Klc4, Hspa1l, Capsl, Tnc, Lhx9, Grik1, Ccdc125, Fgfr3, Kif12, Nos3, Ap1s1, Serpinb1a, Pcyt1b, Prlhr, Rtl6, Mir24-2, Gsn, Kcns3, Mtx3, Pnpla5, Pcdhb16, Slc2a6, 4930480M12Rik, Mirt2,
Npffr2, Ethe1, Gm10415, Bst1, Lrrc14b, Kcna5, Nscme3l, Pdxk-ps, Rhbdl2, Tnfsf11, BC100451, Bdkrb2, Tspyl3, Ntf3, Nctc1, Hck, Il22ra1, Mest, Amph, Cacfd1, Gjb6, Fkbpl, Qng1, Sphk1, Rsph1,
Ccdc158, Lat, Sstr3, Sec14l5, Tmprss2, Ccnq, Mir26a-2, P2rx7, Lgals1, Gabrd, Sds, Doc2b, Septin4, Mir3089, Myl3, Gm17745, Fosb, P2ry2, Tagln3, Trp53bp1, Micall2, Accsl, Rassf6, Inhca, Eif5a2,
Trim2, Def6, Rasd2, Nptx2, Grip2, Cdh7, Dnai3, Gypa, Wnt3a, Gm973, Shld1, Qrich2, Tnfsf13b, Optc, Tunar, Pla2g2c, Pecr, Pik3ca, Padi2, Gpr161, Mt3, Or11a4, Kynu, Ttll11, F930017D23Rik,
Gm5420, Smim24, Ntrk2, Septin3, Ppp2r2a, Lgals12, Cideb, Sstr4, Rcbtb2, Trhde, Lmntd2, Ppp2r2c, Acat3, Zc3hc1, 1700016G22Rik, Pycr3, Styxl2, Tnfrsf14, Gale, Foxs1, Hcrt, Col24a1, Tek, Cyp4f15, Cd300e,
Ccdc141, Relb, Upb1, 2310065F04Rik, Mir100hg, Snord73a, Tm6sf1, Pax6, Prss34, Txlnb, Tdrd9, 4930526L06Rik, Tedc2, Sp8, Gsdmd, Snord16a, Fam162b, Snx10, Cygb, Pla2g4a, Mir27a, Llph, Sfxn3, Echdc3, Fgf5,
Zc3h7b, Slc22a17, Prdm12, 1700054K19Rik, Pyroxd2, Cyth4, Ndufb11b, Lypd4, Pnma8a, Triml2, Tinagl1, Spata4, Tnfrsf17, Tspan11, Drp2, E130018N17Rik, Edc3, Ttc36, Zc2hc1c, Gm11468, Adgb, Map1a, Drc5, Tnfrsf8, C920009B18Rik,
Pnma8b, Odf4, Cntnap3, Aym1, A830052D11Rik, Dglucy, Armh1, I730030J21Rik, Ckmt1, Dnajc18, Rab13, Btn2a2, Lrrc24, Saa2, Podxl2, Kdm6b, Tmem144, Far2, Adgrg3, Bltp1, Jhy, Cyp2c23, Pxdn, Stum, 5530401A14Rik,
Scin, C1qtnf5, Crygc, Phldb2, 1700108J01Rik, Tmem179, Nnmt, Junb, Klhl4, C2, Rorc, Klk1b22, Sult2b1, Angpt4, Abhd16b, Gm13490, Mir302b, Crispld1, Mxra7, Gm15179, Ecel1, Fam89a, Irgm1, Stk36, Slitrk3,
Tmem233, Rab27b, Prom2, Tulp2, Prr33, Dalrd3, Atp6v0e2, Chrna4, Col19a1, Rab3a, Cd3g, 4933417D19Rik, Snord88c, Sergef, Adamts7, Mospd4, Ms4a4d, Tcn2, Gm5134, Igfbp6, Slc15a1, Tmem220, Mir32, Grina, Gm10637,
Gcnt7, Zfp667, Chst14, Cldn7, Mir99b, Tbxas1, Trim66, Gpsm3, Tigd2, Tmem35b, Hnf1a, Bgn, Gimap9, Dgkk, Ccer1, Col4a3, Kcnh8, Pcsk4, Disp2, Ttll8, Tbxa2r, Mcidas, Mir874, Gm5878, Jakmip2,
A630010A05Rik, 9330159F19Rik, Cavin3, Hoxc4, Gm11544, Acp3, Phactr3, Ffar2, Spaca9, Gm2061, Otog, Ca3, H2bc1, Dab2ip, Abi3, Tlr5, Hepacam, Uap1l1, Galk1, 2210039B01Rik, Terc, Col22a1, Odaph, Tnfsf10, Frmd4a,
Plat, Ggt6, Xaf1, Cers1, Oprd1, Got2, Tekt4, Camk4, Timp4, S1pr3, Cnrip1, Fgfr2, BC051019, Cxcl16, Sack1f, Gdap1l1, Slc22a8, Shd, Ankrd53, Slc30a10, Sdr39u1, Triobp, Gbp6, Tapbpl, Syt2,
As3mt, Tmprss4, Gm266, 4933422A05Rik, Grin2a, 4931408D14Rik, Srxn1, Trim50, Rassf1, Kcnk10, Sycp1, Hopx, Nt5c, Kcnn4, Mpv17l, Eid2b, Gm11762, Erfe, Gm11413, Angptl8, Serpinb6c, Mir1943, Mt4, Niban1, Dlk2,
Exoc3l4, Adgra1, Api5, A730043L09Rik, Ccdc116, 1700025B11Rik, Tnfaip2, Tm4sf5, Gm13003, Herc6, Kcnc2, Best2, Psmb10, Filip1, Pthlh, Cntd1, Col7a1, Ccl20, Pcyt2, Defb1, Vil1, Nutm2, Nrbp2, Mucl3, Gucy2e,
Zfp354b, Pfkfb1, Ptgr2, Tnfrsf1b, Park7, Wbp2nl, Rhbg, A630001G21Rik, Slc16a11, Slc9a9, Klf1, Cd79b, Scpep1os, Nobox, A430088P11Rik, Grin3b, Gp5, Gm20187, Lmod1, Gpt, Ankmy1, Gm4961, A230077H06Rik, Ddx60, E030013I19Rik,
Gpr179, Hormad2, B9d2, 1810062G17Rik, Hhla1, Tpbgl, Mir138-2, Nod2, Syt5, Apba3, Fut4, C8g, Il10ra, Adam1b, Cacnb4, Slc17a6, Hps6, Crxos, Il23a, Hdac10, Tmod4, Pcnx2, Tex52, Sh3bp5, Sfta2,
Rrad, Arid3c, Gbp11, Brcc3dc, Gm4814, Egr2, Gsx2, Chdh, Smim17, Fabp7, Cd1d2, Angptl4, Scnn1g, Npy4r, Vax2os, Pomc, Aicda, Ccdc83, Gpx6, Ptk6, Piwil1, Lig1, Zap70, 4931419H13Rik, Serpinb9,
Ptgs1, Inhbe, Lmo2, Nsun3, 6820408C15Rik, Sh2d7, Gjc2, Sycn, Faim2, Dennd4b, Tyms-ps, Nit2, Folh1, Casq1, Cda, L3mbtl4, Lrrc8e, Gabrp, Gm10584, Dmrtc2, Loxhd1, Gm1123, Lingo2, Pla2g12b, Kcnmb1,
Lmcd1, Heg1, Krtap10-31, Egf, Spdye4b, Tlcd2, Sdk2, Ltb4r2, Slc38a5, Plcd4, Hoxd12, Prss40, Mybphl, Ass1, Ubxn10, Tsks, Rnf182, 1700010I14Rik, Oxct2b, Sfta3, Mc4r, 4930455C13Rik, Slc6a7, Qtrt1, Gm10069,
Cyp4f16, Rsad1, Jmjd7, Tmprss3, Trim15, Frey1, Gna15, Ctps2, Mir26b, Tcf21, Foxb2, Spata31d1d, Cdk15, Rnf207, Ada, 2810408M09RIK, Kcnt1, Tbkbp1, Slc29a3, Hoxb13, Cacna1e, Wdr93, Cfap100, Mir3968, Arg1,
Calhm6, Mfsd2b, Tekt1, Rdh5, Calcoco1, Otp, C1qtnf2, Tmt1a3, Clec12a, Psd2, Top1, Shisal1, F630042J09Rik, Ifna4, Zbtb18, Il2, Slc24a5, Apob, Gm9926, Ifnar2, Mmp24, Chrdl2, Usp14, Cstad, Medag,
Pcdhgb8, Htr1a, Acan, Adamts16, 2900052N01Rik, Gm19345, Greb1l, Cd46, Pla1a, Galnt6, 1700003F12Rik, Prss38, Mir1897, Fam131a, Gm10782, Ctsw, Ppp1r16b, Tmem74b, Pkdrej, Mir138-1, Rtl8a, Krt222, Gtsf1, 1700018B08Rik, Grm3,
Fbxo41, Rec114, Bcas1os2, Adgrf5, Cpne7, Kcnmb2, Mir192, Hsf5, Sycp2, Cplx3, Aifm2, Majin, Nos2, Myo18a, P2rx1, Slc39a8, Gstm2, Nr2e1, Marcksl1-ps4, Unc5cl, Cd248, Snx31, Gm4827, Gnb3, Pkp3,
Vstm5, Glrp1, BC016579, Rps6kc1, 2610016A17Rik, Cyp2b10, Zp2, Catsperg2, Spata31e2, Mab21l3, Serpinb1c, 4930515B02Rik, 9230112D13Rik, Or10am5, Dact2, Neu1, 4933436E23Rik, Lgi4, Prss22, Rep15, Plxna2, Aldh3b1, E330017L17Rik, Spesp1, Klk9,
Rnase1, Rimbp2, Hecw1, Dcdc2b, Snord88a, Tmem232, Ttc29, Gpr153, Ppfia2, Ppp1r27, Lefty1, 1700125G02Rik, Hspb2, Dpp7, Cables2, Leng1, Hpd, Slc7a10, Large2, Slmap, Acot5, Pak6, Rab36, Chad, Gjd2,
Cpne4, Rsad2, Slc39a2, Ednrb, AB124611, Ate1, Zfp575, Foxl3, Plec, Acsbg2, Ctss, Hapln1, Mcmdc2, Tdh, Nxph1, Mtfr1, Adam12, Mmp16, Stat6, Lama4, Prob1, Ppp1r36, Trappc3, Fah, Bcl2l10,
Sh2d3c, Taf7l2, Guca1b, Nhlrc4, Sh3tc1, Snord37, 4933411E08Rik, Ss18l2, Trex1, Slc66a3, Micu2, Pex11g, Ldhc, Mrps21, Insrr, Mmrn2, Fuom, Tagln, Gbp3, Hes7, Snora61, Rab38, 1700121N20Rik, Sncb, Gm3716,
Susd1, Cd59b, Rnase12, Sqor, Tnnc2, Tff2, Prss21, St6galnac4, Usp49, Rspo1, Drc2, Syde1, Fyb2, Fam181a, Lrrc36, Gm11747, Tnnt3, P2ry12, Serpina3h, Zfp286, Selenop, Dapk2, Hipk4, Cav2, Arhgap33os,
Gtf2a1l, Six3, Csf3, Stox2, Slc16a12, Crabp1, BC026585, Usp35, Ube2d2b, Ffar4, Cnr2, Stk32b, Plcb2, Garin1a, A330040F15Rik, Avpr1a, Arhgef10, Ly6g6e, Ly6k, Gm12409, Rerg, Synb, Wdr81, Tex46, 1700019A02Rik,
Nr3c1, Dipk1b, Ms4a13, Fhl2, Adam18, D730050B12Rik, Marveld1, Il10rb, Kdelr3, Cyp2j9, Slc51a, 5830428M24Rik, Slc28a3, Lbp, Ehhadh, Rbm44, Evpl, 3010001F23Rik, Txndc5, H2-Q7, Gm16702, Rabep2, Zfp111, Mmp9, Rem2, Avpr2,
Tvp23a, Jph4, Htr3a, Gbp2, Rhoj, Rprm, Phgdh, H1f6, Bhmt, Mir92-1, Mir5108, Creb5, Zglp1, Krtap10-34, Gabrb3, Dram1, Calhm2, Acsl6, Snord1b, Myh14, Hsd11b2, Prss52, Igfbp4, Krt80, Tcap,
Diras1, Ankrd22, Gdf7, Acot4, Mbp, Ppt1, Zeb2os, Adcy4, Hfe, Garin5b, Cyp4x1, 2210416O15Rik, Smim3, Platr9, Adh7, Tm9sf5, Vmn1r1, Chat, Wnt8b, Rfx5, Klhl5, Agbl4, Slc22a3, 2810032G03Rik, Il17b,
Ehf, Rac3, Frrs1, Mir1941, Pcdha2, Ptgr1, Tmem95, Serpina3i, Acap1, Cog2, Scube1, Tert, Ube2dnl1, Nkx2-5, Rnf186, Plaat5, Mir3069, Gpr165, Tnfrsf11b, Cdhr1, Prkag2os1, Morn3, Or10ac1, Krt83, Ccdc24,
Loxl3, Bcas3os1, BC024139, Rhcg, Mcemp1, Mapk15, Pcdh18, Nupr2, Snord15b, Irf2, Stat5b, Fendrr, Thbd, Gm15008, Anxa5, Aqp6, Tmem91, Cops9, Mael, Akna, Ern2, Ccdc178, Mcub, Pdgfrl, Mir5103,
Pla2g10, Slc2a10, Tsx, Shc3, Nefm, Mir302a, Gata1, Scgb3a1, Mir302c, Rasl11a, F2rl2, Slc47a2, Snord17, Gprin2, Tgfbi, Urb2, Stag3, 9930012K11Rik, Mapk8ip1, Lancl1, Was, Strn4, Helz2, Masp1, H2-Q9,
AI507597, Abhd12b, Ddr1, Mir141, Osbpl5, H2-M3, 6330409D20Rik, Ccdc81, Itgbl1, Ankrd49, Nlrc3, Elfn1, 1700017J07Rik, Tuba3a, Eif4e1b, Dhx40, Otop3, Nedd9, Kcnd1, Dmkn, Myadml2, Gdpd4, Ccnb1ip1, Slc25a18, Htra4,
Hivep3, Prss42, 4930568G15Rik, Klk11, Nod1, Aktip, Tnfsf9, Ppa2, Mir3074-2, Mir20a, Adgrb1, Pdlim2, Dcc, Zbtb32, Ang2, Dusp15, 1700122O11Rik, Grp, Lrrfip1, Snora68, Ccna1, Cryba1, Casp14, Kcp, Apoa2,
Nxph2, Dock2, Otop2, 1700067K01Rik, Sting1, Cd52, Stra8, Gpr39, Cyb561d1, Slc49a3, Dgka, Vnn1, Slc15a3, Mir467f, Slc25a31, Snora43, Dyrk4, Mdfi, Pnp, C2cd4c, Gm15910, Vsnl1, Slc27a6, Lyzl4, Gm5091,
Celrr, 4930547E08Rik, Selenon, Hdhd3, Adcy2, Klhl34, Clcnka, 4930471C04Rik, Henmt1, Cldn11, Btbd18, MIR1965, Naaladl1, Slc41a3, Cnn2, Gm11149, Afg3l1, Kdm8, Mir19b-1, C1qtnf3, Dnajb3, Il12rb2, Fuca2, Alkbh7, Ttc22,
Psd, Fgf14, Ticam1, AI317395, Arpin, Tcl1, A930003O13Rik, Plekhg5, Fbp1, 1700007J10Rik, Gm11346, Rab25, Rps6kl1, Stmnd1, Izumo1r, Kif2b, Slc66a2, Cybrd1, Htr1b, Bhlha9, Gpr12, Lrrc52, 9330117O12Rik, Adam30, Camsap3,
Lim2, Btla, Ampd3, Ccdc8, Neurog3, Tceal5, Fbp2, Tfr2, Mir804, H2-T24, Cfap144, Pstpip1, Papln, Cmpk2, Sdc3, Mpeg1, Dapp1, Fancd2os, Gm13580, 1810007D17Rik, Il2rg, Cd63, Arsa, Ryr1, Srarp,
Kcnq2, BC064078, Arvcf, Mir1955, Gne, Baiap3, Jph2, Mctp1, Hormad1, Tmem114, 6030468B19Rik, Cacng1, Mir1247, A930011G23Rik, Lgi3, Papolb, Pgm5, P4htm, Paqr5, Cerkl, Apod, Snord72, Chct1, Tafa2, Abcg4,
Macroh2a3, Ppm1m, Chrna3, Rbms2, C130050O18Rik, Polrmt, Ttll1, Tex11, Sit1, LOC100503496, Tex22, E130008D07Rik, Myzap, Lrrc23, 2610028E06Rik, Lama2, Lrrc43, Ovca2, Aprt, Man2b1, Oplah, Naif1, Fsip2l, Gpatch1, Gm6042,
Krtap5-5, Ccdc172, Ptgis, Vtcn1, Npepl1, Ptchd3, Aebp1, Ccdc169, CK137956, Gem, Glyctk, Pde6a, Wnt10a, Ddn, Gng7, Lrtm1, Col20a1, Glt8d2, Wnt16, Jmjd8, Tpcn2, Mir5126, Acad9, S100a14, Slc37a4,
Klhl31, Htr1f, Kcna7, Klk1, Aspa, Slc13a2os, AU021063, Bpifb5, Ttc38, Eif2ak2, Mmp11, Tmem269, Daam2, Ldb3, 1700012B09Rik, Oxtr, Syt17, Prss27, Tmc3, AI197445, Alox8, Mir19a, Lcp1, Thsd4
